Gene list: PMC7839487 F1
Species: Homo sapiens
Database: Enrichr library PFOCR Pathways 2023
Study: PMC7839487
Set type: genes read from a pathway figure of a published paper
Resource: https://pfocr.wikipathways.org/

Genes (9):
APC, GFAP, MSC, MST1, SMAD2, SMAD3, SMAD4, TAFAZZIN, TGFBR1
